Organism: Homo sapiens
Source: Probes & Drugs

Targets (8):
- ALDH1A1 (aldehyde dehydrogenase 1 family member A1): biochemical pActivity 4.6
- HTT (huntingtin): biochemical pActivity 5.05
- KMT2A (lysine methyltransferase 2A): biochemical pActivity 4.4
- LMNA (lamin A/C): biochemical pActivity 4.95
- MAPT (microtubule associated protein tau): biochemical pActivity 4.6
- MEN1 (menin 1): biochemical pActivity 4.4
- NPSR1 (neuropeptide S receptor 1): biochemical pActivity 4.9
- POLB (DNA polymerase beta): biochemical pActivity 6.15

Compound: PD228913
